Organism: Homo sapiens
Source: miEAA, miRTarBase mature

microRNAs (17):
- hsa-miR-128-3p
- hsa-miR-216a-3p
- hsa-miR-221-5p
- hsa-miR-26b-5p
- hsa-miR-320a-3p
- hsa-miR-324-5p
- hsa-miR-3681-3p
- hsa-miR-4786-5p
- hsa-miR-4793-5p
- hsa-miR-4794
- hsa-miR-6502-3p
- hsa-miR-664a-5p
- hsa-miR-6771-3p
- hsa-miR-6801-5p
- hsa-miR-8073
- hsa-miR-877-3p
- hsa-miR-877-5p

microRNA set: MPI
